MST4
Homo sapiens, miEAA, NPInter mature

microRNAs (26):
hsa-miR-301a-3p, hsa-miR-548g-3p, hsa-miR-16-2-3p, hsa-miR-10b-3p, hsa-miR-4275, hsa-miR-548d-3p, hsa-miR-548o-3p, hsa-miR-195-3p, hsa-miR-1323, hsa-miR-301b-3p, hsa-miR-548x-3p, hsa-miR-454-3p, hsa-miR-130b-3p, hsa-miR-19a-3p, hsa-miR-130a-3p, hsa-miR-2113, hsa-miR-19b-1-5p, hsa-miR-4295, hsa-miR-4330, hsa-miR-510-5p, hsa-miR-514b-3p, hsa-miR-374a-3p, hsa-miR-514a-3p, hsa-miR-889-3p, hsa-miR-512-3p,
hsa-miR-182-3p
